Organism: Homo sapiens
Source: miEAA, NPInter mature

microRNAs (7):
hsa-miR-101-3p, hsa-miR-128-3p, hsa-miR-154-3p, hsa-miR-16-1-3p, hsa-miR-33b-3p, hsa-miR-4280, hsa-miR-586

microRNA set: CYP4F2
